# Zfp260 (zinc finger protein 260)

Organism: Mus musculus
Source: DoRothEA, low-confidence levels D and E
Confidence scale: A (highest, curated) to E (lowest, predicted from motifs or co-expression)

Confidence E, positive mode of regulation (745):
Cd4, Arfip1, Serpina11, Zfp82, Phf11a, Utp23, Crbn, Rab23, Il36rn, Iqcf1, Zar1l, Cnot6, Ptchd3, Lyrm7, Zfp286, Lipm, Akp3, Heatr5a, Alg10, Rnf2, Cyp4x1, Pwwp2a, Specc1l, Tubd1, Ssxb9,
Ddx39a, Dsp, Gsap, Defa17, Trappc6b, N4bp3, Smc6, Minar1, Defa5, Nol8, Gpr88, Cops9, Togaram1, Wdr90, Cldn34c1, Fbxw8, Cetn3, Or10g7, Smim15, Nsun3, Art3, Arhgef28, Pphln1, Defa41, Ppt1,
Zfp39, Gfm2, Dbr1, Dntt, Ift122, Ccr7, Jrkl, Prr30, Birc2, Ugt8a, Ssxb1, Evi2, Macrod2, Plcz1, Asb7, Denr, Vps50, Esco1, Zfp850, B3glct, Fntb, Klhl3, Unc45a, AW549877, Defa25,
Il6st, Kin, Ro60, Gtpbp10, Mitd1, Bag4, Defb22, Defa30, Ssxb8, Zfp1, Cldn34a, Fnta, Serpinb6a, Gpbp1l1, Lyplal1, Spdya, Cldn34d, Usp40, Suco, Pura, AI597479, Pex2, Rad51ap1, Spred1, Clec12a,
Bmx, Mrfap1, Septin10, Zfp595, Zfp60, Adar, Hus1b, Ccdc136, Nbas, Evi2b, Senp8, Obi1, Cand1, Hemgn, Spocd1, Plscr5, Defa27, Dnajc21, Smad6, Tmem260, Sult4a1, Cggbp1, Zfp644, Ppp4r3a, 3110001I22Rik,
Tbpl1, Synj2bp, Cul5, Commd5, Bbs10, Cldn34c4, Abi2, Tlk1, Tmod3, Spock1, Tasor, Cdc23, Wdr89, Prodh2, Tubgcp4, Ifna4, Pibf1, Mthfd2l, Fer, Zfand4, Defa43, Egr4, Hp, Gatc, Rbm18,
Picalm, Pcdha2, Snx25, Sun3, Cep350, Mynn, Mtx3, Defa40, BC005624, Plekha1, Eps15, Gopc, Ak3, Gabpa, Aplp2, Cnot4, Smarca1, Timm23, Gin1, Lrrc10, Zfp397, Zc3h8, Armcx5, Myrip, Clca4b,
Acvr1b, Ranbp6, Cept1, Bivm, Pak3, Lcorl, Dock5, Zfp322a, Ccar1, Zfp146, Defa37, Slc4a5, Cd209a, Lamtor3, Map3k7, Tspan33, Dnal1, Rnf13, Efcab14, Zscan12, Bbs7, Ifna16, Ccnh, Nell1, Tgds,
Zfp329, Napb, Col4a5, Yme1l1, Mras, Snrnp27, Pml, Rchy1, Cfap69, Lrrk2, Coil, Cmtm7, Actr6, Apol11a, Olig1, Armcx3, Osbpl3, Snrnp48, Ccdc14, Ppfia2, Kalrn, Ifna5, Ncam2, Syngap1, Tapt1,
Ssxb13, Fa2h, Ssxa1, Tnrc6c, Tmem212, Cmtr2, Zfp78, P2rx3, Scn11a, Scaf11, Arpp21, Map3k15, Slc5a1, Adamts13, Fgfr1op2, Sptbn1, Zfp180, Defa31, Ifna15, Slc3a1, Ifna12, Tceal8, Sec16b, Zfy2, Gss,
Qser1, Hpd, Zfp780b, Ccdc125, Poglut2, Vps53, Dact2, Gpbp1, Bbx, Wdcp, Nos1, Pigg, Usp28, Fktn, Akap10, AY761185, Srd5a3, Ube2w, Defa24, Tubg2, Drc7, Or52e8, Polr2c, Steep1, Csad,
Or6c75, Ifnar2, Trpm7, Zmym6, Brox, Or5k1, Fbxo22, Il22ra2, Prpsap2, Mid1, Pfdn4, Trmt13, Ankef1, Phka1, Ighmbp2, Slc30a6, Mterf1a, Zfp607b, Lats2, Mettl4, Esd, Lrrc8a, Tbc1d22a, Rab3gap1, Aftph,
Zfp748, Defa33, Slamf1, Jhy, Rp1, Gprasp2, C1qtnf9, Zbtb41, Fat3, Mef2a, Dcp2, Cobl, Vps72, C1qtnf3, Zfp566, Exosc3, Pik3ap1, Phgdh, H1f8, Fbxo39, Tex13b, Kmt2a, Uba3, Zscan26, Rabl6,
Napepld, Zbtb26, Srp72, Iars1, Serpina3c, Rab11fip5, Rbm48, Thsd1, Zfp623, Cep135, D16Ertd472e, Phf11c, Alppl2, Cibar1, Defa23, Or10g9, Zfp112, Aasdhppt, Rala, Cd209e, Pts, Serpina3i, Casp8ap2, Defa2, Rfx3,
Mosmo, Ubxn2b, Serpina3g, Fryl, Gosr2, Cnnm1, Tmem183a, 2310057M21Rik, Serpina3k, Haus6, Scai, Dock9, Kctd10, Zfp457, Zfp24, Zhx3, Socs6, Lair1, BC051142, Pde7b, Ccdc81, Galc, Defa39, Arhgap5, Zfp459,
Slc22a15, Tmem191, Defa35, Fam81b, Mia2, Phf6, Triqk, Asb12, Tekt5, Gxylt1, Pdia5, Arl14ep, Cnih1, Ice2, Zfp30, Cntrl, Vcl, Bloc1s5, Fbxl4, Zfp953, Add3, Sec22a, Slc25a24, Wee2, Ifnab,
Or7a38, Cox11, Defa29, Dnajc13, Mettl15, Ak9, Hao2, Anks6, Ddr1, Lrif1, Timcc, Zfp759, Osbpl5, Zfp354a, Smad5, Zfp59, Casr, Tmem263, Frmd6, Mrpl50, Chmp3, Defa22, Mtap, Serpina3f, Cep164,
Fpgt, Rimbp2, Defb29, Kmt5b, Phf11d, Nat1, Serpina3b, Rps6kb1, Cdk19, Cldn34b4, Bhmt2, Tmem163, Serpina3j, Ssxb6, Mrpl27, Chml, Defa26, Rpap2, Tmem170, Ifna9, Yipf7, Eif2ak2, Dnajc16, Nfatc3, Dyrk4,
Nup42, Kpna1, Dcaf17, Btrc, Msto1, Or10g9b, Zfp383, Il23r, Pgam1, Defa28, Ssxb5, Cspp1, H2ab3, Zfp74, Nudcd3, Phf11b, Zfp738, Dpep1, Adnp, Zfp712, Zp2, Nat3, Nudcd1, Zfp607a, Cdkn2aip,
Commd1, Uba7, Rab33b, Srebf2, Ccdc90b, Ifna2, Wdr5b, Slc25a36, Ifna13, Ifna6, Purb, Klhdc1, Apol11b, Aoc1l3, Galnt11, Rbm41, Tmem123, Slc8a2, Snapc3, Ifna11, Serpinb6c, Tefm, Smarcad1, Tnni3k, Map3k21,
Serpinb13, Rtn1, Tmprss4, Tmem68, Plekhh1, Spopl, Zfp458, Ric1, Cst7, Ykt6, Defa32, Med17, Rasal3, Iho1, Zfp90, Aoc1, Gpr171, Trip11, Saa4, Gtf2h2, Zfp638, Mlh1, Zfp12, Syne1, Nsd3,
Serpina3a, Cd209b, Coq8b, Tceanc, Usp30, Ssxb3, Stam2, Daam1, Chl1, Rpe, Or5k1b, Rbak, Tex13a, Ankrd49, Ccdc70, Defa3, Rapgef1, Crb1, Ccnb1ip1, Slc35a5, Tmpo, Cdc7, Ppme1, A530016L24Rik, Creb1,
Slc13a3, Aoc1l2, Apol10b, Pdha2, Cdk13, Pccb, Caap1, Adipor1, Ankrd46, Supt20, Ncoa1, Lamp2, Cldn34b3, Churc1, Zbtb33, Serpinb6d, Cnot7, Scn8a, Ap5m1, Spmip9, Adgrg4, Kcnip1, Tex10, Msl2, Prr3,
Blzf1, Apol9b, Zfp317, Ubr4, Adh4, Defa36, Cc2d2b, Napg, Ifna1, H2ab1, Wdr36, Tuba8, Ssxb10, Atxn7l3b, Poln, Sostdc1, Zmym5, Srgap3, Mtmr10, Yipf4, H2ab2, G2e3, Mterf1b, Defb15, Tes,
Ghdc, Acsl1, Anks4b, Dytn, B3gat1, Ercc5, Tes3-ps, Ttpal, Cops5, Defa34, Smim8, Cd209d, Sike1, Rmp24, Zfp729a, Atg12, Bub3, Serpina3n, Armc10, Nopchap1, Commd1b, Pum2, Etfb, Or7a42, Scrg1,
Uvrag, Serac1, Csnk1g3, Defb34, Cpne1, Upf3b, Ifna7, Nmbr, Adam18, Wdr72, Papolg, Man2a2, Tmtc3, Appbp2, Slc30a4, Cep162, Calhm5, Pcnx4, Itgal, Spr, Dhtkd1, Dcun1d1, Tmem201, Zfp62, Fhl1,
Ptp4a1, Serpinb6b, Klhl9, Ssxb2, Zmym1, Tada1, Fga, H2-Ob, Ccdc124, 6030468B19Rik, Sos1, Slc4a8, Capza2, Psip1, Sfxn5, Defa21, Slc33a1, Lipt1, Dpy19l4, Cdc40, Lin7c, Zfp148, Tnpo1, Eml5, Nkapd1,
Apol10a, Etfbl, Pakap, Defa38, Mat2b, Smad2, Defa20, Mindy2, Lyg1, Zscan18, Apol9a, Slamf6, Anxa3, Ccp110, Alpi, Zmym4, Klhl28, Prkci, Gucy2c, Zfp729b, Efemp1, Zzz3, Zcchc9, Pggt1b, Lrrc37a,
Dhx40, Zfp790, Cldn34b2, Serpina3m, Cldn34b1, Zfp14, Or52e8b, Setdb2, Fam13a, Minpp1, Lats1, Prrc2c, Etnk1, Cd209c, Zfp626, Cldn34c2, Nono, Nat2, Morc3, Or2t44, Cenpb, Rbbp9, Afm, Serpinb6e, Orc4,
Ifna14, Hivep3, Spg7, Zfy1, Lgals9, Defa42, Asxl2, B230219D22Rik, Ccna2, Clca4a, Sorbs2, Or7a36, Mrps23, Tbc1d23, Cep97, Slc39a10, Ergic2, Aoc1l1, Tigd2, Or7a40
